# BHLHE40 (basic helix-loop-helix family member e40)

Organism: Homo sapiens
Source: ChEA3 tissue library, all tissues
Content: genes co-expressed with the factor in samples of this tissue

Co-expressed genes (300):
KIR3DL2, FOSL2, GADD45B, CSRNP1, MAPK13, ZC3H12A, STAT3, RP11-1378G18.1, TRAV8-6, MEF2D, DUSP5, MINK1, ATXN2L, MAFK, ZFP36, NDRG1, TICAM1, KHNYN, SUPT6H, NFKB2, CH507-42P11.8, NR4A1, RNF19A, AHR, FURIN,
DNM2, PIM3, PPARD, PPP1R16B, NCOR2, PPTC7, MAPKAPK2, DUSP2, ITPKC, KDM2A, CAST, IRF4, IL1R1, NR1D1, MCL1, SRRM2, FBRS, SRPRA, ZDHHC5, TNIP1, ATF3, SUSD6, BCL3, MKNK2, BRD2,
ELF4, SBNO2, KLF13, MED15, TMBIM1, CTSH, KDM5C, ADAMTSL4, VEGFA, IKZF2, NFKBIZ, SEMA7A, TGOLN2, MYO9B, LENG8, POM121, HBEGF, BIRC3, EHBP1L1, RAPGEF1, SERTAD2, ETS2, LRRFIP1, NFKB1, ANXA11,
SRCAP, STAT5A, SEC24C, CISH, RUNX3, IER5, TRIP10, ATXN1L, ZSWIM8, MAN2C1, TRIB1, TPP1, MLLT6, JUNB, TNFRSF14, ACTN4, KDM6B, IRF6, PER1, ICAM1, KCTD11, STAT6, INPPL1, SLC43A1, PATL1,
IFFO2, TPCN1, ZDHHC6, JUP, ID2, HIVEP2, TXNDC11, NKG7, KMT2B, LMNA, HK2, PRMT2IP, RALGDS, TIPARP, CAPNS1, SNX9, LIF, IER3, CD44, SH2B3, IL21R, ABCC1, ITPR3, MYADM, BTG2,
PFKFB3, KLF9, MAP3K6, MAFG, PLEKHM2, STIM1, ZMIZ2, EML3, NUCB1, TRAF1, SEPTIN9, ATP11B, SNX33, EHD4, NFKBIE, TRAPPC10, SDC4, MYH9, CIC, TACSTD2, CREB3L2, SZRD1, SAMSN1, TACC1, CSF1,
ISY1-RAB43, HTT, CRTAM, MAP3K8, CMTR1, KLF4, USP36, DIAPH1, TMEM63B, PIM1, FNBP1, SRF, MOGS, SKIC2, EPAS1, SYMPK, TMEM214, ALDOA, MSN, CRTC2, SPSB1, GAK, TMEM127, BAZ2A, MYO1E,
PPP1R15A, ESYT2, FDCSP, TAP1, NFE2L1, ATP1A1, DDIT4, CHMP4B, PLXNB2, PHF19, ASXL1, UBR4, SYVN1, MYO1G, ITPRIP, MALT1, GEM, NEK6, OSMR, ARID5A, SF1, RUSF1, EMP1, TCIM, TRIM25,
SLC12A4, ZFP36L1, TYK2, ZBTB32, ARFGAP1, TRAF3, PDCD1, NFIC, EHF, KSR1, RP11-312B8.2, ZNF316, RAB35, LDLR, SLC43A3, DVL3, SUPT5H, CCL22, NFKBIA, RRBP1, CRYBG1, UPF1, NOP9, ACTR3, SEC16A,
EGR2, CYTH1, CD80, NFIL3, SGK1, B4GALT1, ILRUN, TGFB1, RUNX1, PIEZO1, MBD2, CNOT12, SYNGR2, ZCCHC2, TMEM259, NR4A3, PPL, DOT1L, RREB1, PRSS22, IRAK2, S100A11, KLHDC7B, UBE2Z, ERF,
PTK2B, PKM, FLOT1, IL13RA1, UBC, RELB, SOCS3, NFE2L2, HMGXB3, GZMB, HIVEP1, PRRC2A, DSP, RASSF5, PICALM, BET1L, ZNFX1, WBP11, CH507-9B2.1, CABIN1, NR3C1, ACADVL, PPAN-P2RY11, PTPN1, LYPD3,
ARHGEF2, JOSD1, ANKRD33B, FLII, NBEAL2, STX11, DHX38, HSPA5, TNFAIP3, ATN1, SLC34A2, ALS2CL, PPP6R1, SHB, SH2D2A, HSF4, NPC1, REXO1, GAA, IFI16, ARHGEF5, FHOD1, PIK3R6, SMCR8, ACIN1
